gefitinib
Homo sapiens, Harmonizome dataset GeneRIF Biological Term Annotations

Set type: biological term
Association: gene-biological term associations from literature-supported statements describing functions of genes
Measurement: association by literature curation

Genes (49):
- MIR374A (microRNA 374a)
- KRAS (KRas proto-oncogene, GTPase)
- ABCB1 (ATP binding cassette subfamily B member 1)
- TP53 (tumor protein p53)
- MAGI2 (membrane associated guanylate kinase, WW and PDZ domain containing 2)
- EDNRA (endothelin receptor type A)
- PPP1R1B (protein phosphatase 1 regulatory inhibitor subunit 1B)
- CYP2D6 (cytochrome P450 family 2 subfamily D member 6 (gene/pseudogene))
- SRC (SRC proto-oncogene, non-receptor tyrosine kinase)
- ABCG2 (ATP binding cassette subfamily G member 2 (JR blood group))
- GRPR (gastrin releasing peptide receptor)
- PTEN (phosphatase and tensin homolog)
- RAD51 (RAD51 recombinase)
- HIF1A (hypoxia inducible factor 1 subunit alpha)
- FOXO3 (forkhead box O3)
- SPRY2 (sprouty RTK signaling antagonist 2)
- MIR655 (microRNA 655)
- MIR130A (microRNA 130a)
- EMP1 (epithelial membrane protein 1)
- NOTCH1 (notch receptor 1)
- ERBB3 (erb-b2 receptor tyrosine kinase 3)
- MIR138-1 (microRNA 138-1)
- SLC22A1 (solute carrier family 22 member 1)
- PROM1 (prominin 1)
- STAT3 (signal transducer and activator of transcription 3)
- MAPK1 (mitogen-activated protein kinase 1)
- MAPK3 (mitogen-activated protein kinase 3)
- POU2F2 (POU class 2 homeobox 2)
- MIR548B (microRNA 548b)
- TM4SF5 (transmembrane 4 L six family member 5)
- FOSL1 (FOS like 1, AP-1 transcription factor subunit)
- MIR487B (microRNA 487b)
- EGFR (epidermal growth factor receptor)
- ERRFI1 (ERBB receptor feedback inhibitor 1)
- IGF1R (insulin like growth factor 1 receptor)
- MET (MET proto-oncogene, receptor tyrosine kinase)
- MAPK14 (mitogen-activated protein kinase 14)
- MIR134 (microRNA 134)
- SAA1 (serum amyloid A1)
- ITGB1 (integrin subunit beta 1)
- AXL (AXL receptor tyrosine kinase)
- RAF1 (Raf-1 proto-oncogene, serine/threonine kinase)
- ERBB2 (erb-b2 receptor tyrosine kinase 2)
- FABP3 (fatty acid binding protein 3)
- HGF (hepatocyte growth factor)
- RB1 (RB transcriptional corepressor 1)
- AKT1 (AKT serine/threonine kinase 1)
- ADGRA2 (adhesion G protein-coupled receptor A2)
- FOXM1 (forkhead box M1)
